Fbl_28, allen brain
Homo sapiens, Human Reference Atlas ASCT+B tables

Located in: brain
Organ: allen brain
References: Siletti, Kimberly et al. 2022. "Transcriptomic diversity of cell types across the adult human brain." bioRxiv. https://doi.org/10.1101/2022.10.12.511898; https://doi.org/10.1101/2022.10.12.511898

Gene markers (3):
COL1A2, FBLN2, C7
